GO term: thiamine-phosphate diphosphorylase activity
Species: Candida albicans SC5314
Database: Gene Ontology annotations
Description: Catalysis of the reaction: 4-amino-2-methyl-5-diphosphomethylpyrimidine + 4-methyl-5-(2-phosphoethyl)-thiazole + H+ = diphosphate + thiamine phosphate.
Identifier: GO:0004789
Synonyms: thiamin-phosphate diphosphorylase activity; thiamin-phosphate pyrophosphorylase activity; thiamine-phosphate pyrophosphorylase activity
Parent terms: is a transferase activity, transferring alkyl or aryl (other than methyl) groups
Aspect: molecular function
Evidence codes: IBA biological aspect of ancestor

Genes annotated directly (1):
- THI6 (bifunctional hydroxyethylthiazole kinase/thiamine-phosphate diphosphorylase): enables, IBA
